GO term: ciliary inversin compartment
Species: Xenopus tropicalis
Database: Gene Ontology annotations
Description: Proximal part of the ciliary shaft to which the inversin protein (also called Inv) specifically localizes. The inversin compartment appears to have a different protein composition than the rest of the cilium, although there is no structure that separates it form the distal part of the cilium.
Identifier: GO:0097543
Synonyms: cilial inversin compartment; cilium inversin compartment; flagellar inversin compartment; flagellum inversin compartment; Inv compartment of the cilium
Parent terms: is a cellular anatomical structure; part of cilium
Aspect: cellular component
Evidence codes: IBA biological aspect of ancestor

Genes annotated directly (1):
- nphp3 (nephronophthisis 3 (adolescent)): is active in, IBA
